Organism: Homo sapiens
Source: miEAA, miRPathDB Reactome mature

microRNAs (23):
- hsa-miR-145-5p
- hsa-miR-186-5p
- hsa-miR-34a-5p
- hsa-miR-4641
- hsa-miR-4662a-3p
- hsa-miR-4678
- hsa-miR-4732-5p
- hsa-miR-493-3p
- hsa-miR-518d-5p
- hsa-miR-518e-5p
- hsa-miR-518f-5p
- hsa-miR-519a-5p
- hsa-miR-519b-5p
- hsa-miR-519c-5p
- hsa-miR-520c-5p
- hsa-miR-520g-5p
- hsa-miR-523-5p
- hsa-miR-6510-5p
- hsa-miR-6716-5p
- hsa-miR-6758-5p
- hsa-miR-6804-5p
- hsa-miR-6856-5p
- hsa-miR-7160-3p

microRNA set: Uptake and actions of bacterial toxins
